Organism: Homo sapiens
Source: Enrichr library Rare Diseases GeneRIF Gene Lists
Set type: genes associated with a disease
Resource: https://www.ncbi.nlm.nih.gov/gene/about-generif

Genes (264):
ABCA1 ABCB1 ABCC1 ADIPOQ ADIPOR1 AKT1 AKT1S1 AKT2 AKT3 ALDH2 APOA1 APOB APOE ATG5 ATM ATP1B2 ATRX BAG3 BAX BCL2 BCL2L1 BECN1 BIRC5 BNIP3 BRAF
BRSK2 CAD CALB1 CASP2 CAV1 CCL2 CCNA2 CCNB1 CD200 CD44 CD47 CDC42 CDK1 CDK7 CDKN1B CDKN2A CDKN2B CGA CHL1 CHUK CNR1 CNR2 CRTC1 CRYAB CSPG4
CTAGE1 CTNNB1 CTNND1 CTSK CUL4A CUL4B CXCL12 CXCR4 CYBA DAPK1 DAXX DDB1 DDIT4 DEPDC5 DEPTOR DLG3 EEF1A1 EEF2 EEF2K EGFR EIF2AK3 EIF4EBP1 ELN EMX2 EPAS1
ERBB2 EREG ESR1 EZH2 EZR F2 FASN FBXW5 FGF2 FKBP8 FLCN FLNA FMR1 FOXO1 FOXO3 FOXO4 FSCN1 GCLM GFAP GGT1 GPLD1 GPNMB GRB10 GRM1 GRM5
GSK3A GSK3B GUF1 HIF1A HOMER1 HSP90AA1 HTR2C HTRA1 HTT ICAM1 IFNG IGF1 IGF1R IGF2 IGFBP1 IKBKB IL18 IRF7 IRS1 ISCU JAK2 KCND1 KCND2 KL KRAS
LGALS3 LMX1B MAP1LC3A MAP1LC3B MAP2K1 MAP2K2 MAPK1 MAPK14 MAPKAP1 MAPKAPK5 MARCKSL1 MCF2 MECP2 MEN1 MIR101-2 MIR124-1 MIR125B2 MIR130A MIR146A MIR155 MIR21 MIR25 MIR32 MIR451A MMP2
MMP9 MTOR MYC MYCBP2 NAA10 NEFL NEK1 NF1 NFKB1 NKX2-1 NOS2 NOTCH1 NUDT21 OGG1 OPRD1 OPRK1 OPRM1 P2RY1 P2RY12 P2RY2 P2RY4 PAFAH1B1 PAK2 PARP1 PCNA
PDK4 PFKFB3 PGF PGR PGRMC1 PHLPP1 PIK3C3 PIK3CA PIK3R1 PIM2 PKD1 PKM PLA2G2A PLD1 PLK1 PLK2 PPARG PPP1R15A PRKAA1 PRKAB1 PRKAG2 PRPF8 PSMD10 PSMD9 PTEN
PTGER3 PTP4A3 PTPA RAC1 RAF1 RALGAPA2 RAP1GAP RB1CC1 RBBP4 RBX1 RGS19 RHEB RHEBL1 RHOA RICTOR RIPK3 RNF152 ROCK2 RPS6 RPS6KA1 RPS6KA3 RPS6KB1 RPTOR RRAGA SCN2A
SESN2 SESN3 SIRT4 SKP2 SLC2A1 SLC2A3 SLC7A5 SMAD2 SMAD3 STAT3 STIM1 STK11 SV2A SYK TACC3 TBC1D7 TFE3 TIPE1 TNF TNFRSF11B TP53 TP63 TPT1 TRPC4 TRPV1
TRPV4 TSC1 TSC2 TXNIP UBE3A ULK1 VEGFA VEGFC VEGFD VHL YAP1 YWHAB YWHAG YWHAZ

Gene set: Bourneville syndrome
